# type 5 melanocortin receptor binding

Organism: Macaca mulatta
Source: Gene Ontology annotations
Aspect: molecular function
Evidence codes: IBA biological aspect of ancestor; IEA electronic annotation

Binding to a type 5 melanocortin receptor.

Genes annotated directly (1):
- MRAP (melanocortin 2 receptor accessory protein): enables, IBA; IEA

Identifier: GO:0031783
Parent terms: is a melanocortin receptor binding
